Organism: Macaca mulatta
Source: Gene Ontology annotations
Aspect: biological process
Evidence codes: IEA electronic annotation

Genes annotated directly (1):
- WDR1 (WD repeat domain 1): involved in, IEA

GO term: establishment of planar polarity of follicular epithelium
Coordinated organization of groups of cells in the plane of a follicular epithelium, such that they all orient to similar coordinates.
Identifier: GO:0042247
Parent terms: is a establishment of planar polarity; is a establishment or maintenance of polarity of follicular epithelium
